Gene set: HUPT4 PANCREAS
Species: Homo sapiens
Database: Enrichr library Cancer Cell Line Encyclopedia
Set type: genes highly expressed in a cancer cell line relative to other lines
Resource: https://portals.broadinstitute.org/ccle/home

Genes (64):
- ACAA1 (acetyl-CoA acyltransferase 1)
- ADAM8 (ADAM metallopeptidase domain 8)
- ADGRF1 (adhesion G protein-coupled receptor F1)
- ADGRF4 (adhesion G protein-coupled receptor F4)
- ALDH1L1 (aldehyde dehydrogenase 1 family member L1)
- AMT (aminomethyltransferase)
- ARHGAP23 (Rho GTPase activating protein 23)
- BCAS1 (brain enriched myelin associated protein 1)
- CA13 (carbonic anhydrase 13)
- CALHM3 (calcium homeostasis modulator 3)
- CAPN12 (calpain 12)
- CAPS (calcyphosine)
- CDIN1 (CDAN1 interacting nuclease 1)
- CLDN23 (claudin 23)
- CMTM6 (CKLF like MARVEL transmembrane domain containing 6)
- DIRAS3 (DIRAS family GTPase 3)
- EPHX3 (epoxide hydrolase 3)
- EPPIN (epididymal peptidase inhibitor)
- ESPN (espin)
- FABP4 (fatty acid binding protein 4)
- FAM3B (FAM3 metabolism regulating signaling molecule B)
- FUT3 (fucosyltransferase 3 (Lewis blood group))
- GDPD3 (glycerophosphodiester phosphodiesterase domain containing 3)
- GGT6 (gamma-glutamyltransferase 6)
- GORASP1 (golgi reassembly stacking protein 1)
- HCAR1 (hydroxycarboxylic acid receptor 1)
- IL20RA (interleukin 20 receptor subunit alpha)
- IRAK2 (interleukin 1 receptor associated kinase 2)
- KL (klotho)
- KRABD1 (KRAB domain containing 1)
- KRT13 (keratin 13)
- LOC100133311
- LOC100505478
- LOC100506130
- LOC441869
- MAL (mal, T cell differentiation protein (MAL blood group))
- MUC4 (mucin 4, cell surface associated)
- MVK (mevalonate kinase)
- NCCRP1 (NCCRP1, F-box associated domain containing)
- PADI1 (peptidyl arginine deiminase 1)
- PIK3IP1 (phosphoinositide-3-kinase interacting protein 1)
- PNPLA2 (patatin like domain 2, triacylglycerol lipase)
- PSCA (prostate stem cell antigen)
- RAB5A (RAB5A, member RAS oncogene family)
- RARRES1 (retinoic acid receptor responder 1)
- REN (renin)
- SLC15A1 (solute carrier family 15 member 1)
- SLC44A4 (solute carrier family 44 member 4)
- SNCG (synuclein gamma)
- SPTSSB (serine palmitoyltransferase small subunit B)
- STEAP4 (STEAP4 metalloreductase)
- SVOPL (SVOP like)
- TFF2 (trefoil factor 2)
- TMEM51-AS1 (TMEM51 antisense RNA 1)
- TNK2 (tyrosine kinase non receptor 2)
- TRAK1 (trafficking kinesin protein 1)
- TSG101 (tumor susceptibility 101)
- UPK2 (uroplakin 2)
- UPK3B (uroplakin 3B)
- VILL (villin like)
- VSIG2 (V-set and immunoglobulin domain containing 2)
- XDH (xanthine dehydrogenase)
- ZNF365 (zinc finger protein 365)
- ZNF662 (zinc finger protein 662)
